serotonin and melatonin biosynthesis
Homo sapiens, HumanCyc, ConsensusPathDB

Genes (5):
- TPH1 (tryptophan hydroxylase 1)
- DDC (dopa decarboxylase)
- ASMT (acetylserotonin O-methyltransferase)
- TPH2 (tryptophan hydroxylase 2)
- AANAT (aralkylamine N-acetyltransferase)
